GO term: negative regulation of erythrocyte differentiation
Species: Gallus gallus
Database: Gene Ontology annotations
Description: Any process that stops, prevents, or reduces the frequency, rate or extent of erythrocyte differentiation.
Identifier: GO:0045647
Synonyms: down regulation of erythrocyte differentiation; down-regulation of erythrocyte differentiation; downregulation of erythrocyte differentiation; negative regulation of RBC differentiation; negative regulation of red blood cell differentiation
Parent terms: is a negative regulation of myeloid cell differentiation; is a regulation of erythrocyte differentiation
Regulates: negatively regulates erythrocyte differentiation
Aspect: biological process
Evidence codes: IEA electronic annotation; ISS sequence or structural similarity

Genes annotated directly (3):
- HOXA5 (homeobox A5): involved in, IEA
- HSPA9 (heat shock protein family A (Hsp70) member 9): involved in, IEA; ISS
- LDB1 (LIM domain binding 1): involved in, ISS
